# ZNF790 (zinc finger protein 790)

Organism: Homo sapiens
Source: ChEA3 tissue library, prostate
Content: genes co-expressed with the factor in samples of this tissue

Co-expressed genes (300):
KRABD5, ZNF280D, ZNF891, ZNF470, LRP2BP, NOTCH2NLA, DET1, ZNF283, ZNF493, POU5F2, ZNF568, RP11-226E21.4, ZNF708, ZNF529, THAP6, ZNF345, ZFP14, LHFPL5, AGO3, ZNF528, ZNF587B, EPC1, ZNF606, CCDC171, NPAP1,
SBF2, ZNF611, BMS1P1, MED28, DPY19L3, ZNF233, INO80D, SHPRH, TET2, CTD-2245F17.3, ZNF667, ASPA, INTS6, MBD5, PFN1P2, PAPPA, ZNF321P, ZNF562, PHC3, ZNF33B, ZNF154, AMN1, ZNF677, ACTR3C, SMAD2,
ZNF780B, IGFL4, ZBTB37, GDAP2, ZNF573, HSD17B2, HLA-L, AC092881.1, BBIP1, TAS2R30, ZNF417, GK5, HOOK3, MPV17L, DTWD1, ZNF431, ZNF429, HYCC2, NHLRC2, ATAD2B, ZNF808, AC006116.20, PCDHGA8, SPATA6L, ZNF587,
ZNF780A, POC1B, N4BP2L2, MDM4, CACNB2, ZNF141, ABRAXAS1, TAB3, ZNF33A, DMAC2L, SLC35A3, ARL17B, SLC60A2, PARP8, CARD8, GPATCH2L, RP11-9J18.1, EFCAB13, ZNF841, OLA1P3, DIP2C-AS1, ABCA9, GTF2IP7, ZNF506, ARID1B,
PLEKHA5, ZNF382, AL596220.1, RP11-1023L17.1, ZNF793, ZNF721, SMIM8, MYO9A, PIGB, B4GALNT2, AC156455.2, AKR1B15, MTMR10, CA5B, FBXL20, ARIH1, TIGD1, PIAS2, GALR1, ZNF850, ZNF225, BRWD1, DLEU1, RYR3, REV3L,
MRTFB, ZNF559-ZNF177, TTC34, MACROD2, ERVW-1, ZNF626, POLR1HASP, AC002429.5, ZNF621, SMG1, TEX9, ZNF383, MAGI2, ZNF442, GCC2, CTD-2554C21.2, RORA, ZNF880, ZNF320, MYSM1, MCM9, FAM47E, USF3, TVP23C, GRK3,
TSPAN19, ZNF507, RP11-15J10.8, CCDC125, PDE6A, UBN2, AP3B2, ZNF224, RP11-33B1.1, ZNF347, ZNF776, ZDHHC15, ZNF26, TUT4, ZBTB20, ADH4, MINDY2, ZNF586, CHP2, PUS7L, ZNF37A, C12orf76, RRN3P1, ZNF555, KLF8,
ZNF585A, LRIG2, ERV3-1, ZNF264, ZNF85, ZNF483, GPR155, TAOK1, ZNF200, RP11-124L9.2, TPH2, LRRN3, ZNF571, ACSM2A, ZNF235, ZNF268, TNRC6B, LPP, CFAP70, ZNF814, TAC4, ZNF546, AC000367.1, PTCHD1, STX17,
USP6NL, ZNF552, TTBK2, ZNF549, PBOV1, ZNF43, TXLNGY, NPIPB4, CCDC32, ZNF91, HLA-DQA1, SMG1P1, CARINH, CSPG4P12, RP11-453N18.1, CFLAR, ZNF570, LRCH3, AC073333.1, PARP11, TRDMT1, CTD-2311M21.2, NKTR, SPATA17, ZNF426,
NFAT5, ASH1L, ZNF333, DELEC1, TET1, CTC-281F24.3, LRRC37A3, BAZ2B, FARP1, ZNF670-ZNF695, ALG11, XKR4, LRRC37B, PLEKHM3, OMG, PBX1, TUNAR, ATXN3, NIBAN3, CECR7, SHC4, PLA2R1, FRA10AC1, AC009060.1, AL023806.1,
ZNF773, DNAL1, CATSPER2, WHAMMP3, ZNF577, WHAMMP2, CCDC91, NXNL2, ACOT11, ZNF675, ESRRG, HAPSTR1, AL136097.1, ABCA6, FGF13, MLYCD, PCCA, N4BP2, VPS13C, ZNF660, SPDYE1, EFCAB6, TRIM33, KRABD4, SLFN12L,
FAM241A, ELK4, ATF7IP, LINC00680, TM2D1, KLHL6, DYNAP, CAPS2, MPDZ, LRRTM2, CCDC30, IPO5P1, KANSL1L, RC3H1, SYNJ2BP, RP5-1063M23.3, RP11-308D16.2, RASGRP1, RP11-437B10.1, SPDYE5, UHRF2P1, ODF2L, TRIM13, ICA1L, FBXO24
